Organism: Rattus norvegicus
Source: Gene Ontology annotations
Aspect: molecular function
Evidence codes: EXP inferred from experiment; IDA direct assay; IEA electronic annotation; ISO sequence orthology; ISS sequence or structural similarity

Genes annotated directly (2):
- Fasn (fatty acid synthase): enables, IEA
- Olah (oleoyl-ACP hydrolase): enables, EXP PMID:627544; IDA PMID:8446599; IEA; ISS; 1 more

GO term: fatty acyl-[ACP] hydrolase activity
Catalysis of the reaction: a fatty acyl-[ACP] + H2O = a fatty acid + H+ + holo-[acyl-carrier protein].
Identifier: GO:0016297
Synonyms: acyl-[acyl-carrier protein] hydrolase activity; acyl-[acyl-carrier-protein] hydrolase activity; acyl-ACP hydrolase activity; acyl-ACP thioesterase activity
Parent terms: is a thiolester hydrolase activity
